Budding and maturation of HIV virion
Homo sapiens, Harmonizome dataset Reactome Pathways 2014

Link: http://www.reactome.org/PathwayBrowser/#/R-HSA-162588
Set type: pathway

Genes (25):
CHMP2A CHMP2B CHMP3 CHMP4A CHMP4B CHMP4C CHMP5 CHMP6 CHMP7 NEDD4L PDCD6IP PPIA RPS27A TSG101 UBA52 UBB UBC VPS28 VPS37A VPS37B VPS37C VPS37D VPS4A VPS4B VTA1
